microRNA set: regulation of isoprenoid metabolic process (GO:0019747)
Species: Homo sapiens
Database: miEAA, GO Annotations indirect mature

microRNAs (1):
hsa-miR-92a-3p
